Set: Conjugation of carboxylic acids
Species: Homo sapiens
Database: Harmonizome dataset Reactome Pathways 2014
Link: http://www.reactome.org/PathwayBrowser/#/R-HSA-159424
Set type: pathway

Genes (8):
GLYATL2, ACSM4, ACSM1, ACSM5, GLYAT, ACSM2B, ACSM2A, GLYATL1
